FBP2 (Homo sapiens): relations recorded in MSigDB transcription factor motif sets

FBP2 has its expression controlled by JUN; LEF1; PPARA.